Gene list: su6656 TTD 00011109
Species: Homo sapiens
Database: Enrichr library DSigDB
Set type: genes related to a drug: targets, kinase assay hits, perturbation signatures and literature links
Resource: http://tanlab.ucdenver.edu/DSigDB/DSigDBv1.0/

Genes (36):
TDP1 DRD1 MPHOSPH8 EHMT2 CRHR2 CYP3A4 APOBEC3F APLNR CYP1A2 KCNH2 SMN1 GMNN IDE DRD3 NFKB1 TRHR SMN2 USP1 TNNT2 RET AURKC APOBEC3G OXTR YES1 LCK
TNNI3 STAT6 COPS5 TNNC1 AURKB CRHBP CFTR AVPR1A SRC HBB GPR183
